Organism: Mus musculus
Source: miEAA, Cellular miRNAome Highly expressed mature

microRNAs (11):
mmu-let-7c-5p, mmu-let-7f-5p, mmu-miR-100-5p, mmu-miR-10a-5p, mmu-miR-143-3p, mmu-miR-21a-5p, mmu-miR-22-3p, mmu-miR-222-3p, mmu-miR-26a-5p, mmu-miR-31-5p, mmu-miR-92a-3p

microRNA set: Highly expressed in Smooth muscle cell uterus
